# RP5063

Organism: Homo sapiens
Source: DGIdb

Targets (5):
- DRD2 (dopamine receptor D2): TTD
- HRH1 (histamine receptor H1): TTD
- HTR1A (5-hydroxytryptamine receptor 1A): TTD
- HTR2A (5-hydroxytryptamine receptor 2A): TTD
- HTR7 (5-hydroxytryptamine receptor 7): TTD
